GO term: cellular response to catecholamine stimulus
Species: Macaca mulatta
Database: Gene Ontology annotations
Description: Any process that results in a change in state or activity of a cell (in terms of movement, secretion, enzyme production, gene expression, etc.) as a result of a catecholamine stimulus. A catecholamine is any of a group of biogenic amines that includes 4-(2-aminoethyl)pyrocatechol [4-(2-aminoethyl)benzene-1,2-diol] and derivatives formed by substitution.
Identifier: GO:0071870
Parent terms: is a cellular response to monoamine stimulus; is a response to catecholamine; is a cellular response to oxygen-containing compound
Child terms with annotated genes: cellular response to norepinephrine stimulus (1); cellular response to dopamine (32)
Aspect: biological process
Evidence codes: IEA electronic annotation

Genes annotated directly: involved in, IEA (4):
- DRD1 (dopamine receptor D1)
- NR4A3 (nuclear receptor subfamily 4 group A member 3)
- DRD5 (dopamine receptor D5)
- ADCY6 (adenylate cyclase 6)

Further genes annotated to more specific terms (30):
A0A1D5QXE5, APLP1, DRD2, DRD3, DRD4, FLNA, GNA11, GNA14, GNA15, GNAI1, GNAL, GNAO1, GNB5, HTR1A, HTR2A, HTR2B, HTR2C, HTR3A, HTR3B, HTR3C, HTR3E, HTR4, HTR6, HTR7, LOC694289,
LRRK2, PTGER1, RGS9, SLC1A1, TGM2
